Organism: Homo sapiens
Source: Alliance of Genome Resources disease annotations
Evidence codes: IAGP association of genotype and phenotype

Associated genes (1):
- RAC2 (Rac family small GTPase 2): implicated, IAGP

Disease: immunodeficiency 73c with defective neutrophil chemotaxis and hypogammaglobulinemia
A combined immunodeficiency characterized by onset of recurrent infection in early childhood, impaired neutrophil chemotaxis, decreased B cells, hypogammaglobulinemia, and other variable features that has material basis in homozygous or compound heterozygous mutation in the RAC2 gene on chromosome 22q12.
Identifier: DOID:0112062
Synonyms: IMD73C; immunodeficiency 73C
Parent terms: is a autosomal recessive disease; is a combined immunodeficiency
